early-onset epilepsy 3
Rattus norvegicus, Rat Genome Database disease ontology annotations

An epilepsy characterized by infantile or childhood onset of various types of seizures with variable global developmental delay and intellectual disability that has material basis in heterozygous mutation in the ATP6V0C gene on chromosome 16p13.3.

Identifier: DOID:0070472
Synonyms: early-onset epilepsy 3 with or without developmental delay; EPEO3
Parent terms: is a autosomal dominant disease; is a early-onset epilepsy
Evidence codes: ISO sequence orthology

Genes annotated directly (1):
- Atp6v0c (ATPase H+ transporting V0 subunit C): ISO from OMIM; ISO from ClinVar PMID:25741868
